Organism: Homo sapiens
Source: Probes & Drugs

Targets (62):
- AAK1 (AP2 associated kinase 1): biochemical pActivity 9.0
- AURKB (aurora kinase B): biochemical pActivity 5.42
- BMP2K (BMP2 inducible kinase): biochemical pActivity 9.1
- BMPR2 (bone morphogenetic protein receptor type 2): biochemical pActivity 5.31
- BUB1 (BUB1 mitotic checkpoint serine/threonine kinase): biochemical pActivity 6.36
- CHEK1 (checkpoint kinase 1): biochemical pActivity 7.28
- CSF1R (colony stimulating factor 1 receptor): inhibitor; biochemical pActivity 8.3
- CSNK2A2 (casein kinase 2 alpha 2): biochemical pActivity 4.79
- EIF2AK1 (eukaryotic translation initiation factor 2 alpha kinase 1): biochemical pActivity 5.43
- FLT3 (fms related receptor tyrosine kinase 3): biochemical pActivity 7.11
- FLT4 (fms related receptor tyrosine kinase 4): biochemical pActivity 8.4
- GAK (cyclin G associated kinase): biochemical pActivity 6.26
- IKBKE (inhibitor of nuclear factor kappa B kinase subunit epsilon): biochemical pActivity 5.89
- ITK (IL2 inducible T cell kinase): biochemical pActivity 8.4
- JAK1 (Janus kinase 1): inhibitor; biochemical pActivity 7.92
- JAK2 (Janus kinase 2): inhibitor, modulator; biochemical pActivity 8.22; cellular pActivity 7.0
- JAK3 (Janus kinase 3): inhibitor; biochemical pActivity 8.1
- LATS1 (large tumor suppressor kinase 1): biochemical pActivity 6.58
- MAP2K3 (mitogen-activated protein kinase kinase 3): biochemical pActivity 5.83
- MAP2K5 (mitogen-activated protein kinase kinase 5): biochemical pActivity 6.18
- MAP3K11 (mitogen-activated protein kinase kinase kinase 11): biochemical pActivity 5.74
- MAP3K2 (mitogen-activated protein kinase kinase kinase 2): biochemical pActivity 6.13
- MAP3K3 (mitogen-activated protein kinase kinase kinase 3): biochemical pActivity 5.96
- MAP3K5 (mitogen-activated protein kinase kinase kinase 5): biochemical pActivity 6.54
- MAP3K6 (mitogen-activated protein kinase kinase kinase 6): biochemical pActivity 6.33
- MAP3K9 (mitogen-activated protein kinase kinase kinase 9): inhibitor; biochemical pActivity 8.3
- MAP4K2 (mitogen-activated protein kinase kinase kinase kinase 2): biochemical pActivity 8.4
- MAP4K3 (mitogen-activated protein kinase kinase kinase kinase 3): biochemical pActivity 7.48
- MAP4K4 (mitogen-activated protein kinase kinase kinase kinase 4): biochemical pActivity 5.51
- MAP4K5 (mitogen-activated protein kinase kinase kinase kinase 5): biochemical pActivity 4.72
- MAPK10 (mitogen-activated protein kinase 10): biochemical pActivity 7.46
- MAPK8 (mitogen-activated protein kinase 8): biochemical pActivity 6.45
- MAPK9 (mitogen-activated protein kinase 9): biochemical pActivity 5.84
- MARK1 (microtubule affinity regulating kinase 1): biochemical pActivity 8.4
- MARK2 (microtubule affinity regulating kinase 2): biochemical pActivity 7.46
- MARK3 (microtubule affinity regulating kinase 3): biochemical pActivity 6.51
- NEK3 (NIMA related kinase 3): biochemical pActivity 5.96
- NUAK1 (NUAK family kinase 1): inhibitor; biochemical pActivity 8.4
- PAK4 (p21 (RAC1) activated kinase 4): biochemical pActivity 6.07
- PDGFRB (platelet derived growth factor receptor beta): biochemical pActivity 6.69
- PRKAA1 (protein kinase AMP-activated catalytic subunit alpha 1): biochemical pActivity 4.97
- PRKAG1 (protein kinase AMP-activated non-catalytic subunit gamma 1): biochemical pActivity 5.11
- PRKAG2 (protein kinase AMP-activated non-catalytic subunit gamma 2): biochemical pActivity 5.71
- PRKCD (protein kinase C delta): biochemical pActivity 5.42
- PRKD2 (protein kinase D2): biochemical pActivity 5.92
- PRKD3 (protein kinase D3): biochemical pActivity 5.97
- RET (ret proto-oncogene): biochemical pActivity 7.16
- RPS6KA3 (ribosomal protein S6 kinase A3): biochemical pActivity 6.82
- RPS6KA6 (ribosomal protein S6 kinase A6): biochemical pActivity 7.37
- SIK2 (salt inducible kinase 2): biochemical pActivity 6.89
- SIK3 (SIK family kinase 3): biochemical pActivity 4.87
- STK26 (serine/threonine kinase 26): biochemical pActivity 7.54
- STK3 (serine/threonine kinase 3): biochemical pActivity 7.8
- STK4 (serine/threonine kinase 4): inhibitor; biochemical pActivity 8.4
- SYK (spleen associated tyrosine kinase): inhibitor, modulator; biochemical pActivity 7.49; drug target
- TAOK1 (TAO kinase 1): biochemical pActivity 5.66
- TAOK2 (TAO kinase 2): biochemical pActivity 5.65
- TAOK3 (TAO kinase 3): biochemical pActivity 5.08
- TBK1 (TANK binding kinase 1): biochemical pActivity 7.46
- TYK2 (tyrosine kinase 2): inhibitor; biochemical pActivity 9.3
- ULK1 (unc-51 like autophagy activating kinase 1): biochemical pActivity 5.55
- ULK3 (unc-51 like kinase 3): biochemical pActivity 6.18

Compound: cerdulatinib
